negative regulation of transforming growth factor beta2 production
Rattus norvegicus, Gene Ontology annotations

Any process that stops, prevents, or reduces the frequency, rate, or extent of production of transforming growth factor-beta2.

Identifier: GO:0032912
Synonyms: down regulation of transforming growth factor-beta2 production; down-regulation of transforming growth factor-beta2 production; downregulation of transforming growth factor-beta2 production; negative regulation of TGF-B2 production; negative regulation of TGFB2 production; negative regulation of transforming growth factor-beta2 production
Parent terms: is a regulation of transforming growth factor beta2 production; is a negative regulation of transforming growth factor beta production
Regulates: negatively regulates transforming growth factor beta2 production
Aspect: biological process
Evidence codes: ISO sequence orthology

Genes annotated directly (1):
- Gata6 (GATA binding protein 6): involved in, ISO
